Relations of Homo sapiens KCNK3 in MSigDB transcription factor motif sets, through Pathway Commons

KCNK3 has its expression controlled by GATA1; GATA3; GTF3A; LMO2; NF1; NR3C1; SRF; VDR; ZIC2; ZIC3.